Term: 3-M syndrome
Species: Homo sapiens
Database: DISEASES (Jensen lab), knowledge channel; confidence from 1 to 5
Description: A syndrome characterized by dwarfism, facial dysmorphia and skeletal abnormalities.
Identifier: DOID:0060241
Synonyms: 3M syndrome; dolichospondylic dysplasia; Gloomy Face Syndrome; Le Merrer syndrome; Miller-McKusick-Malvaux syndrome; Miller-McKusick-Malvaux-Syndrome (3M Syndrome)
Parent terms: is a autosomal recessive disease; is a syndrome; is a Muscle Hypotonia; is a Dwarfism

Genes annotated directly (3):
- OBSL1 (obscurin like cytoskeletal adaptor 1): confidence 5, MedlinePlus
- CCDC8 (coiled-coil domain containing 8 subunit of 3M complex): confidence 5, MedlinePlus
- CUL7 (cullin 7): confidence 5, MedlinePlus
